Organism: Caenorhabditis elegans
Source: WormEnrichr library Coexpression Predicted GO Cellular Component 2018
Set type: genes predicted for the term from their co-expression with genes already linked to it

Genes (63):
- ani-1 (Anillin-like protein 1)
- apc-1 (Anaphase-promoting complex subunit 1)
- aspm-1 (Calponin-homology (CH) domain-containing protein)
- cep-1 (Transcription factor cep-1)
- clk-2 (Telomere length regulation protein clk-2)
- cpb-3 (Cytoplasmic polyadenylation element-binding protein 3)
- daf-18 (Phosphatidylinositol 3,4,5-trisphosphate 3-phosphatase and dual-specificity protein phosphatase daf-18)
- deps-1 (P-granule-associated protein deps-1)
- dna-2 (DNA replication ATP-dependent helicase/nuclease DNA2)
- ego-1 (RNA-directed RNA polymerase)
- eri-1 (3'-5' exonuclease eri-1)
- fcd-2 (FANCD2)
- gld-3 (Defective in germ line development protein 3)
- glh-3 (ATP-dependent RNA helicase glh-3)
- glp-1 (glp-1/Notch intracellular domain)
- gon-4 (GON-4-like protein)
- hcp-1 (HoloCentric chromosome binding Protein)
- hcp-4 (HoloCentric chromosome binding Protein)
- him-1 (Structural maintenance of chromosomes protein 1)
- him-17 (High Incidence of Males (increased X chromosome loss))
- hira-1 (Protein HIRA;Protein HIRA-like C-terminal domain-containing protein)
- hsr-9 (Protein hsr-9)
- htp-3 (HORMA domain-containing protein)
- icp-1 (Inner centromere protein ARK-binding domain-containing protein)
- isw-1 (Chromatin-remodeling complex ATPase chain isw-1)
- klp-19 (Kinesin-like protein klp-19)
- lex-1 (Tat-binding homolog 7)
- M116.5 (Calponin homology domain-containing protein)
- mes-4 (Histone-lysine N-methyltransferase mes-4)
- met-2 (Histone-lysine N-methyltransferase met-2)
- mre-11 (Double-strand break repair protein mre-11)
- msh-2 (DNA mismatch repair proteins mutS family domain-containing protein)
- msh-5 (MutS protein homolog 5)
- mut-7 (Exonuclease mut-7)
- nmy-2 (Myosin-11)
- npp-10 (Nuclear pore complex protein Nup98)
- npp-15 (Nuclear pore complex protein 15)
- orc-1 (Origin recognition complex subunit 1)
- plk-1 (Serine/threonine-protein kinase plk-1)
- pold-1 (DNA polymerase delta catalytic subunit)
- pole-1 (DNA polymerase epsilon catalytic subunit)
- rad-54.L (DNA repair and recombination protein RAD54-like)
- rcor-1 (REST corepressor rcor-1)
- rga-3 (Rho-GAP domain-containing protein)
- rrf-3 (RNA-directed RNA polymerase)
- rtel-1 (Regulator of telomere elongation helicase 1 homolog)
- scc-1 (Sister chromatid cohesion protein 1)
- sep-1 (Separin homolog sep-1)
- sin-3 (Paired amphipathic helix protein sin-3)
- smc-4 (Structural maintenance of chromosomes protein 4)
- smc-5 (Structural maintenance of chromosomes protein 5)
- smc-6 (Structural maintenance of chromosomes protein 6 homolog smc-6)
- snpc-1.2 (SNAPc (Small Nuclear RNA Activating Complex) homolog)
- spd-5 (Spindle-defective protein 5)
- tim-1 (Protein timeless homolog)
- ubr-5 (E3 ubiquitin-protein ligase UBR5)
- wago-1 (Argonaute protein wago-1)
- wee-1.3 (Membrane-associated tyrosine- and threonine-specific cdc2-inhibitory kinase wee-1.3)
- wrn-1 (ATP-dependent helicase wrn-1)
- ythc-2 (putative ATP-dependent RNA helicase spindle-E)
- zim-3 (C2H2-type domain-containing protein)
- ztf-8 (C2H2-type domain-containing protein)
- zyg-9 (Zygote defective protein 9)

Gene set: nuclear chromosome (GO:0000228)
